Cell type: Regenerating cells, Mini-intestine
Species: Mus musculus
Database: singleCellBase
Papers: Homeostatic mini-intestines through scaffold-guided organoid morphogenesis
Tissue: Mini-intestine

Markers, PMID 32939089 (1):
Ly6a
